Signature: Uterine_Luo05_78genes
Species: Homo sapiens
Database: GeneSigDB
Description: TABLE 2c. Categorical list of differentially expressed genes in MSMC treated with GnRHa (12h) compared with TGF-  type II receptor antisense-pretreated cells GnRHa 2 h vs. TGF- RII antisense (P < 0.001)
Tissue: Uterine
Study organism: Human
Platform: affy_HG-U95A
Source paper: PMID 15604209, Table2c1

Genes (73):
ACTG1 ADAM12 ADARB1 ADNP AGTR1 ALK AP2M1 ARNT ATG14 BZW1 CA12 CACNA1C CCHCR1 CDV3 CETN2 CMKLR1 CNOT9 CRYBA4 CYB5R3 DRD1 EFNA1 ETHE1 GPER1 HAX1 HPGD
IGHMBP2 IRF4 ITGAX JUP LRRFIP1 LTB MAPK8 MKNK2 MPZ MRPL23 NCOR2 NDUFS2 ORC1 PAFAH1B2 PDHB PER1 PNN POU6F1 PPP2R5E PTK2 PTOV1 RAC3 RARG RBM8A RCOR1
RPS3A SERPINE1 SETBP1 SETDB1 SFN SGTA SLC16A5 SLC25A14 SLC30A3 SLC4A3 SMAD7 TACSTD2 TAOK3 TCF20 TEAD3 TIMP1 TNP1 TPST1 TRIB2 TTLL1 TXNIP UPK1B WIF1
